# response to hydroperoxide

Organism: Homo sapiens
Source: miEAA, miRPathDB GO Biological process mature

microRNAs (8):
- hsa-miR-125a-5p
- hsa-miR-200b-3p
- hsa-miR-200c-3p
- hsa-miR-22-3p
- hsa-miR-223-3p
- hsa-miR-429
- hsa-miR-448
- hsa-miR-892b
